Organism: Homo sapiens
Source: Harmonizome dataset DisGeNET Gene-Disease Associations
Set type: disease
Association: gene-disease associations curated from genetic association studies
Measurement: genetic association by data aggregation from genome-wide association and other genetic association studies

Genes (28):
- GH1 (growth hormone 1)
- RGS6 (regulator of G protein signaling 6)
- FGF7 (fibroblast growth factor 7)
- LGALS9 (galectin 9)
- PLTP (phospholipid transfer protein)
- PGLYRP1 (peptidoglycan recognition protein 1)
- WNT5A (Wnt family member 5A)
- FGFR2 (fibroblast growth factor receptor 2)
- ADAM8 (ADAM metallopeptidase domain 8)
- CFH (complement factor H)
- FBLIM1 (filamin binding LIM protein 1)
- SLC52A1 (solute carrier family 52 member 1)
- PF4 (platelet factor 4)
- NR1I2 (nuclear receptor subfamily 1 group I member 2)
- F2RL1 (F2R like trypsin receptor 1)
- IL22 (interleukin 22)
- GOPC (golgi associated PDZ and coiled-coil motif containing)
- IL6 (interleukin 6)
- ITGAM (integrin subunit alpha M)
- TNF (tumor necrosis factor)
- MPO (myeloperoxidase)
- UCN2 (urocortin 2)
- COX8A (cytochrome c oxidase subunit 8A)
- RASA1 (RAS p21 protein activator 1)
- IL1A (interleukin 1 alpha)
- IL1B (interleukin 1 beta)
- TREM1 (triggering receptor expressed on myeloid cells 1)
- STAT1 (signal transducer and activator of transcription 1)

Set: Periodontal Pocket
Link: https://www.disgenet.org/browser/0/1/0/C0031094
